GOMF_G_PROTEIN_COUPLED_OPIOID_RECEPTOR_ACTIVITY
Homo sapiens, MSigDB 2026.2.Hs, GO molecular function

G protein-coupled opioid receptor activity

Exact source: GO:0004985

Members (8):
MRGPRX2 NPBWR1 NPBWR2 OPRD1 OPRK1 OPRL1 OPRM1 SIGMAR1
